Phenotype: procephalic neuroblast
Species: Drosophila melanogaster
Database: FlyBase phenotype annotations (phenotypic class, or the anatomical structure affected)
Description: Neuroblast of one of the three procephalic regions, protocerebrum, deutocerebrum and tritocerebrum, which form the supraesophageal ganglion of the brain (Urbach et al., 2003). These neuroblasts derive from the procephalic neurogenic region (Urbach et al., 2003).
Identifier: FBbt:00001333
Synonyms: neuroblast of supraesophageal ganglion
Parent terms: is a neuroblast; is a anterior ectoderm derivative
Child terms with annotated genes: protocerebral neuroblast (14); deutocerebral neuroblast (2); tritocerebral neuroblast (1); antennal lobe neuroblast (1); type II neuroblast (30); neuroblast BA (1); neuroblast BLV (1)

Genes whose perturbation gives this phenotype (1):
- N (Notch): N<l1N-ts1> (embryonic stage, increased number, heat sensitive) PMID:22675205

Further genes annotated to more specific terms (42):
ana2, Arl2, ash2, asp, brat, bun, cno, dpn, dpp, Drp1, Dscam1, erm, eya, foxo, GlyRS, ham, hh, hpo, hyx, IntS1, IntS8, KdelR, msps, mts, numb,
omd, osa, per, Pi4KIIIalpha, pnt, Rbbp5, Rx, scrib, spt4, Spt5, Su(H), tll, trx, vib, vnd, Vps35, wts
